GO term: regulation of salicylic acid metabolic process
Species: Arabidopsis thaliana
Database: Gene Ontology annotations
Description: Any process that modulates the frequency, rate or extent of the chemical reactions and pathways involving salicylic acid.
Identifier: GO:0010337
Parent terms: is a regulation of ketone metabolic process; is a regulation of small molecule metabolic process
Regulates: regulates salicylic acid metabolic process
Child terms with annotated genes: regulation of salicylic acid biosynthetic process (14)
Aspect: biological process
Evidence codes: IBA biological aspect of ancestor; IMP mutant phenotype

Genes annotated directly (8):
- SIZ1 (DNA-binding protein with MIZ/SP-RING zinc finger, PHD-finger and SAP domain-containing protein): acts upstream of or within, IMP PMID:20007967
- AT4G13040 (Integrase-type DNA-binding superfamily protein): acts upstream of or within, IMP PMID:24612849 | involved in, IBA
- POM1 (Chitinase family protein): acts upstream of or within, IMP PMID:17156413
- NSL1 (MAC/Perforin domain-containing protein): acts upstream of or within, IMP PMID:16900325
- NLA (SPX (SYG1/Pho81/XPR1) domain-containing protein): acts upstream of or within, IMP PMID:18753285
- CAMBP25 (calmodulin (CAM)-binding protein of 25 kDa): acts upstream of or within, IMP PMID:15086802
- CAD1: involved in, IMP PMID:15799997
- CDR1 (Eukaryotic aspartyl protease family protein): acts upstream of or within, IMP PMID:14765119

Further genes annotated to more specific terms (14):
- AT2G18750 (Calmodulin-binding protein)
- AT2G24300 (Calmodulin-binding protein)
- AT3G09830 (Protein kinase superfamily protein)
- AT4G25800 (Calmodulin-binding protein)
- AT4G31000 (Calmodulin-binding protein)
- AT5G03320 (Protein kinase superfamily protein)
- AT5G22070 (Core-2/I-branching beta-1,6-N-acetylglucosaminyltransferase family protein)
- AT5G57580 (Calmodulin-binding protein)
- AT5G62570 (Calmodulin binding protein-like protein)
- BIK1 (botrytis-induced kinase1)
- CBP60G (Cam-binding protein 60-like G)
- GRI (Stigma-specific Stig1 family protein)
- PAD4 (alpha/beta-Hydrolases superfamily protein)
- SARD1 (Calmodulin binding protein-like protein)
